Relations of Homo sapiens IPO11 in MSigDB transcription factor motif sets, through Pathway Commons

IPO11 has its expression controlled by E4F1; JUN; LEF1; MAFG; NFE2; NFE2L1; NRF1; STAT5A; STAT5B; TFDP1.